HP_MIDLINE_NOTCH_OF_UPPER_ALVEOLAR_RIDGE
Homo sapiens, MSigDB 2026.2.Hs, Human Phenotype Ontology

Midline notch of upper alveolar ridge

Exact source: HP:0009084

Members (11):
- OFD1 (OFD1 centriole and centriolar satellite protein)
- CPLANE1 (ciliogenesis and planar polarity effector complex subunit 1)
- PDE6D (phosphodiesterase 6D)
- ZRSR2 (zinc finger CCCH-type, RNA binding motif and serine/arginine rich 2)
- TOPORS (TOP1 binding arginine/serine rich protein, E3 ubiquitin ligase)
- TCTN3 (tectonic family member 3)
- KIF7 (kinesin family member 7)
- TMEM216 (transmembrane protein 216)
- KIAA0753 (KIAA0753)
- FAM149B1 (family with sequence similarity 149 member B1)
- TMEM231 (transmembrane protein 231)
